microRNA set: sensory perception of light stimulus
Species: Mus musculus
Database: miEAA, miRPathDB GO Biological process mature

microRNAs (10):
- mmu-miR-130a-3p
- mmu-miR-130b-3p
- mmu-miR-466f-5p
- mmu-miR-301a-3p
- mmu-miR-3079-5p
- mmu-miR-34b-3p
- mmu-miR-1224-5p
- mmu-miR-7650-3p
- mmu-miR-1191b-3p
- mmu-miR-1949
